Organism: Danio rerio
Source: Alliance of Genome Resources disease annotations
Evidence codes: IEA electronic annotation

Associated genes (1):
- nanos1 (nanos homolog 1): implicated via orthology, IEA based on NANOS1 (Hsa)

Disease: spermatogenic failure 12
A spermatogenic failure that is characterized by autosomal dominant inheritance of azoospermia or severe oligoasthenoteratozoospermia and in some cases a Sertolic cell-only phenotype that has material basis in heterozygous mutation in the NANOS1 gene on chromosome 10q26.
Identifier: DOID:0070171
Synonyms: NANOS1-RELATED DISORDER; SPGF12
Parent terms: is a autosomal dominant disease; is a spermatogenic failure
